# Inositol Metabolism

Organism: Rattus norvegicus
Source: SMPDB, Enrichment Map gene sets
Note: members projected from human orthologs

Genes (17):
Becn1, Impa1, Inpp1, Inpp4a, Ipmk, Isyna1, Itpka, Miox, Mtor, Pi4ka, Pik3cb, Pik3r4, Pikfyve, Plcb4, Ptpmt1, Sacm1l, Vac14

Identifier: SMP0087396
